# globus pallidus development

Organism: Mus musculus
Source: Gene Ontology annotations
Aspect: biological process
Evidence codes: IEA electronic annotation; IMP mutant phenotype; ISO sequence orthology

The progression of the globus pallidus over time from its initial formation until its mature state. The globus pallidus is one of the basal ganglia involved with control of voluntary movement in the brain.

Genes annotated directly (3):
- Kcnc1 (potassium voltage gated channel, Shaw-related subfamily, member 1): involved in, IEA
- Arx (aristaless related homeobox): acts upstream of or within, IMP (results in development of globus pallidus) PMID:17460091
- Nkx2-1 (NK2 homeobox 1): acts upstream of or within, IMP (results in development of globus pallidus) PMID:20181579 | involved in, IEA; ISO

Identifier: GO:0021759
Synonyms: pallidum development
Parent terms: is a neural nucleus development; part of diencephalon development
